Organism: Schizosaccharomyces pombe
Source: PomBase single-locus phenotype annotations

Genes whose perturbation gives this phenotype (2):
- ctp1 (CtIP family endonuclease): ctp1delta (deletion, quantitative PCR) PMID:29215009
- exo1 (exonuclease I Exo1): exo1delta (deletion, Chromatin immunoprecipitation experiment) PMID:28475874

Phenotype: abolished DNA resection during replication fork processing
A cell phenotype observed in the vegetative growth phase of the life cycle in which DNA resection does not occur upstream of a stalled replication fork. DNA resection is the 5'-to-3' degradation of one strand of DNA, leaving a stretch of single-stranded DNA.
Identifier: FYPO:0006087
Synonyms: abolished DNA resection during replication fork processing during vegetative growth; abolished DNA resectioning during replication fork processing; abolished exonucleolytic DNA cleavage during replication fork processing; DNA resection during replication fork processing abolished
Parent terms: is a abnormal replication fork processing
